Antilocapra americana: curated Gene Ontology annotations
Source: UniProt-GOA
Evidence codes: ISS sequence or structural similarity

cytochrome-c oxidase activity (molecular function, GO:0004129)
- MT-CO2 (Cytochrome c oxidase subunit 2): enables, ISS; contributes to, ISS

identical protein binding (molecular function, GO:0042802)
- MSTN (Growth/differentiation factor 8): enables, ISS

extracellular region (cellular component, GO:0005576)
- MSTN: located in, ISS

mitochondrial inner membrane (cellular component, GO:0005743)
- MT-CYB (Cytochrome b): located in, ISS
- MT-CO2: located in, ISS

respiratory chain complex IV (cellular component, GO:0045277)
- MT-CO2: part of, ISS

myoblast migration involved in skeletal muscle regeneration (biological process, GO:0014839)
- MSTN: involved in, ISS

negative regulation of myoblast proliferation (biological process, GO:2000818)
- MSTN: involved in, ISS

negative regulation of satellite cell differentiation (biological process, GO:1902725)
- MSTN: involved in, ISS

negative regulation of skeletal muscle satellite cell proliferation (biological process, GO:1902723)
- MSTN: involved in, ISS

positive regulation of lamellipodium assembly (biological process, GO:0010592)
- MSTN: involved in, ISS

positive regulation of macrophage chemotaxis (biological process, GO:0010759)
- MSTN: involved in, ISS
